microRNA set: OSTM1
Species: Homo sapiens
Database: miEAA, NPInter mature

microRNAs (62):
hsa-miR-122-3p, hsa-miR-1224-3p, hsa-miR-130a-3p, hsa-miR-132-3p, hsa-miR-136-3p, hsa-miR-144-3p, hsa-miR-154-3p, hsa-miR-155-3p, hsa-miR-190a-5p, hsa-miR-190b-5p, hsa-miR-194-5p, hsa-miR-196b-3p, hsa-miR-199a-5p, hsa-miR-199b-5p, hsa-miR-212-5p, hsa-miR-216a-3p, hsa-miR-217-5p, hsa-miR-30a-3p, hsa-miR-30b-3p, hsa-miR-30c-1-3p, hsa-miR-30d-3p, hsa-miR-30e-3p, hsa-miR-3121-3p, hsa-miR-3129-5p, hsa-miR-3138,
hsa-miR-3140-3p, hsa-miR-320b, hsa-miR-320c, hsa-miR-320d, hsa-miR-320e, hsa-miR-329-3p, hsa-miR-335-3p, hsa-miR-3529-5p, hsa-miR-362-3p, hsa-miR-3681-3p, hsa-miR-376c-3p, hsa-miR-378a-3p, hsa-miR-379-3p, hsa-miR-383-5p, hsa-miR-424-3p, hsa-miR-4295, hsa-miR-4429, hsa-miR-454-3p, hsa-miR-4676-3p, hsa-miR-488-3p, hsa-miR-515-3p, hsa-miR-519e-3p, hsa-miR-532-3p, hsa-miR-543, hsa-miR-545-3p,
hsa-miR-548a-3p, hsa-miR-548d-3p, hsa-miR-548e-3p, hsa-miR-548f-3p, hsa-miR-548g-3p, hsa-miR-567, hsa-miR-600, hsa-miR-618, hsa-miR-665, hsa-miR-668-3p, hsa-miR-9-3p, hsa-miR-922
